Transcription factor: ASCL2 (achaete-scute family bHLH transcription factor 2)
Species: Homo sapiens
Database: ChEA3 tissue library, circulatory
Content: genes co-expressed with the factor in samples of this tissue

Co-expressed genes (300):
GYS1, ZNF444P1, UTF1, WNK4, TNFRSF8, NGEF, IGFBP6, IL17RA, MRPL9P1, ISM2, GFPT2, MACROH2A2, LOXL1, HCG4, CYMP, RP11-490D19.11, CLEC11A, PFKFB4, BDKRB1, ANXA10, RP11-33E15.1, CD200, NPY4R, WT1, SYN1,
MT3, GPRC5B, CEBPD, SEC14L2, SOAT2, PITX3, SH3BP1, C1QTNF1, FOXD1, TAFA3, MEIS3, CXCL1, NAV1, GFRA3, PPARD, GLI2, MAGEA9, KIRREL3, ICAM5, FABP6, OR2W3, CACNG7, LDHA, OR2T8, NDRG1,
PTPRJ, DRD2, MUC13, SYDE1, RP11-736N17.9, ISLR, SYCE1, CIMAP1C, PTGIS, RTL3, RP11-402P6.13, GATA4, LGALS3BP, CREB3L1, NPAS1, ACTBL2, CYP11A1, RFTN1, HK2, PNLIP, GRIN2D, COL16A1, GAS2L2, RAB31, PDC,
COL1A1, NEUROD4, STBD1, A4GALT, BNIP3, ZNF469, CDA, TPBG, TSKS, MGAT3, CYB5R2, PKDCC, PPDPF, RIN1, PGK1, MYADM, B4GALT4, SSC5D, GRAMD2B, CXorf49, CXorf49B, FGF11, KCTD11, SOX5P1, B4GALT1,
GLYATL1P2, DHRS3, PCDHGA12, RP11-564P9.1, FNDC10, FAM162A, PHKBP1, AL590763.16, KCTD8, UGT1A5, PDLIM2, OR1J4, CNTNAP1, ASB1, TXNDC2, SLC16A3, C5orf52, TUBAL3, RP11-301M17.1, HHIPL2, MXRA8, TRIM29, RAB20, KRT24, PID1,
LIF, MRAS, C11orf24, EFEMP2, THY1, GATA6, OR2T33, TEAD3, RP11-404P21.8, CERCAM, ARHGEF40, GLYATL1, MTND4P25, TFRC, CTD-2127O16.2, AFP, SNX24, DACT2, CACNG8, TAGLN3, SPRED2, RP11-760D2.12, ST3GAL1, CCDC8, PGRMC1,
C3, ADAMTSL5, SERTAD2, AC006014.7, RPL34P17, MGST1, VSIR, SLC39A14, VASN, HTR5A, RP11-680E19.2, RP11-53M11.5, TFAP2A, AC007389.1, RP11-340E6.1, SIRPA, ADAMTS2, SPATA31A5, SH2D4A, PCDHGC3, ASPHD1, SCARF2, ZC3H12A, MXRA7, NKD2,
BAIAP2L2, ENO2, SIPA1L1, ALDOC, SLC22A23, AADACL4, FAM20C, KCNIP3, PDK1, TRGV7, COL6A2, TEX26, AC234582.1, BEND5, RRAGA, NFIX, MFAP5, MEIS3P1, BEND3P1, BCL3, CHPF, C12orf75, CAVIN3, ECM1, ADGRF4,
ABL1, LONRF2P1, LOX, EN1, TM6SF2, UAP1, PPFIA4, SELENOM, SOX9, GLIS3, RP5-860F19.8, CCL2, RP11-115L11.1, COL1A2, RIPK2, MOK, PTK2B, MAGEE1, RTL8C, SMAP2, TGFB2, ZNF736P7Y, NPY4R2, ZFHX4, STXBP6,
HILPDA, CLMP, DRP2, CCL13, MPP2, MEAK7, RPS26P45, IZUMO1R, NTF4, ITM2C, POM121L1P, TSKU, KRABD1, SEMA7A, NGF, BNIP3L, MAP2K1, WFDC6, CYB561A3, MEDAG, KRT38, C2orf72, KRT79, MSC, SORBS3,
RP11-447E20.1, CBR1, TUSC3, ARHGAP1, MGAT1, CA12, ZNF703, ALDH1A3, RP11-8H2.1, ATXN10, ADORA2B, S100A7, CYGB, RP11-495P10.10, PIK3R2, CHSY1, ADAM21, RP11-278L15.4, ADPGK, AK4, OSMR, TAGLN, ALDOA, NUS1, BFSP2,
SEPTIN9, PFKFB3, EPS8L2, AL034550.1, FERMT1, SLC35E1, RP11-403I13.10, CCDC177, RAB3B, SUPT20HL1, HIC1, NAALADL1, PIK3CD, TTPAL, AKT2, TRIM8, NTNG2, VAX2, FCRLA, COL2A1, RP11-498D10.8, COL6A1, CXCL6, DOK1, RCN3
